vagina
Mus musculus, Alliance of Genome Resources curated wild-type expression

The vagina (TS:24-TS:28). The developing vagina is subdivided into upper vagina and sinovaginal bulb (or lower vagina), however only the upper vagina will become the vagina in the adult (Kurita 2010). The sinovaginal bulb is a transient structure only seen during development. The sinovaginal bulb is derived from the urogenital sinus epithelium (and is therefore often called the sinus vagina). The adult vagina (TS:28) is derived from the upper vagina (TS:24-TS:27), and is derived from the paramesonephric duct of female.

Identifier: EMAPA:18986
Parent terms: part of female reproductive system
Child terms with annotated genes: upper vagina (95); sinovaginal bulb (100); vasculature of vagina (4); epithelium of vagina (87); muscle of vagina (52); adventitia of vagina (3); developing vasculature of vagina (23); lamina propria of vagina (57)
Aspect: anatomical structure

Genes expressed here (361):
- Aard: (TS28, knock-in reporter) PMID:24194600
- Ace: (TS28, knock-in reporter) PMID:24194600
- Acta2: (TS25, RNA in situ)
- Actg2: (TS25, RNA in situ)
- Adam8: (TS28, knock-in reporter) PMID:24194600
- Adamts15: (TS28, knock-in reporter) PMID:24194600
- Adamts4: (TS28, knock-in reporter)
- Adcy3: (TS28, knock-in reporter)
- Adcy6: (TS28, knock-in reporter) PMID:24194600
- Adcyap1r1: (TS28, knock-in reporter) PMID:24194600
- Adgre1: (TS25, RNA in situ)
- Adissp (adipose secreted signaling protein): (TS28, knock-in reporter) PMID:24194600
- Afap1l2: (TS28, knock-in reporter) PMID:24194600
- Aicda: (TS28, RNA in situ) PMID:23920106
- Akr1c14 (aldo-keto reductase family 1, member C14): (TS28, knock-in reporter) PMID:24194600
- Amhr2: (TS25, RNA in situ)
- Ankfy1: (TS28, knock-in reporter) PMID:24194600
- Antkmt: (TS28, knock-in reporter) PMID:24194600
- Anxa8 (annexin A8): (TS28, RT-PCR) PMID:15733672
- Ap4e1: (TS28, knock-in reporter) PMID:24194600
- Apbb2: (TS28, knock-in reporter) PMID:24194600
- Aplnr: (TS28, knock-in reporter) PMID:24194600
- Apobec1: (TS28, RNA in situ) PMID:23920106
- Apobec2: (TS28, RNA in situ) PMID:23920106
- Apobec3: (TS28, RNA in situ) PMID:23920106
- Arap1: (TS28, knock-in reporter) PMID:24194600
- Arhgef12: (TS28, knock-in reporter) PMID:24194600
- Arhgef15: (TS28, knock-in reporter) PMID:24194600
- Asprv1: (TS28, RT-PCR) PMID:16837463
- Atf6b: (TS28, knock-in reporter) PMID:24194600
- Atp12a: (TS28, knock-in reporter) PMID:24194600
- Atp13a2: (TS28, knock-in reporter) PMID:24194600
- Atp6v0a4 (ATPase, H+ transporting, lysosomal V0 subunit A4): (TS28, knock-in reporter) PMID:24194600
- Atrn: (TS28, knock-in reporter) PMID:24194600
- Axin2 (axin 2): (TS25, RNA in situ)
- Axl: (TS28, knock-in reporter)
- B4gat1: (TS28, knock-in reporter) PMID:24194600
- Bacc1: (TS28, knock-in reporter) PMID:24194600
- Baiap2: (TS28, knock-in reporter) PMID:24194600
- Baz2a (bromodomain adjacent to zinc finger domain, 2A): (TS25, RNA in situ)
- Bcl2l12: (TS28, knock-in reporter) PMID:24194600
- Bcs1l: (TS28, knock-in reporter) PMID:24194600
- Blnk: (TS28, RT-PCR) PMID:15733672
- Bmi1: (TS28, knock-in reporter) PMID:24194600; (TS25, RNA in situ)
- Bmp2: (TS25, RNA in situ)
- Bmp6: (TS28, RNA in situ) PMID:2481605
- Bmp7: (TS25, knock-in reporter) PMID:19159697
- Bnip5: (TS28, knock-in reporter) PMID:24194600
- Btbd1: (TS28, knock-in reporter) PMID:24194600
- Btbd3: (TS28, knock-in reporter) PMID:24194600
- C9orf72: (TS28, knock-in reporter) PMID:24194600
- Cacng4 (calcium channel, voltage-dependent, gamma subunit 4): (TS28, knock-in reporter)
- Calhm2: (TS28, knock-in reporter) PMID:24194600
- Casc3: (TS28, knock-in reporter) PMID:24194600
- Caskin2: (TS28, knock-in reporter) PMID:24194600
- Casp12: (TS28, knock-in reporter)
- Castor1: (TS28, knock-in reporter) PMID:24194600
- Cavin3: (TS28, knock-in reporter) PMID:24194600
- Ccdc141: (TS28, knock-in reporter) PMID:24194600
- Ccdc88c: (TS28, knock-in reporter) PMID:24194600
- Cd248: (TS28, knock-in reporter) PMID:24194600
- Cd24a: (TS25, RNA in situ)
- Cd34: (TS27, RNA in situ); (TS25, RNA in situ)
- Cd44: (TS27, RNA in situ); (TS25, RNA in situ)
- Cdan1: (TS28, knock-in reporter) PMID:24194600
- Cdh1: (TS25, RNA in situ)
- Cdk6: (TS28, knock-in reporter) PMID:24194600
- Cdkn1a: (TS28, knock-in reporter) PMID:24194600
- Cep83: (TS28, knock-in reporter) PMID:24194600
- Ch25h (cholesterol 25-hydroxylase): (TS28, knock-in reporter) PMID:24194600
- Chd2 (chromodomain helicase DNA binding protein 2): (TS28, RNA in situ) PMID:23920106
- Chdh: (TS28, knock-in reporter) PMID:24194600
- Clspn: (TS28, knock-in reporter) PMID:24194600
- Col3a1: (TS28, RT-PCR) PMID:15733672
- Col6a2: (TS28, knock-in reporter) PMID:24194600
- Cox15: (TS28, knock-in reporter) PMID:24194600
- Crabp1: (TS25, RNA in situ)
- Ctdspl: (TS28, knock-in reporter) PMID:24194600
- Cul4a: (TS28, knock-in reporter) PMID:24194600
- Cxcl12: (TS28, knock-in reporter) PMID:24194600
- Cxcl3: (TS28, knock-in reporter) PMID:24194600
- Dbn1: (TS28, knock-in reporter) PMID:24194600
- Dctn2: (TS28, knock-in reporter) PMID:24194600
- Dcxr: (TS28, knock-in reporter) PMID:24194600
- Ddit3: (TS28, knock-in reporter) PMID:24194600
- Ddr2: (TS25, RNA in situ)
- Ddrgk1: (TS28, knock-in reporter) PMID:24194600
- Ddt: (TS28, knock-in reporter) PMID:24194600
- Dgkq: (TS28, knock-in reporter) PMID:24194600
- Dlg5: (TS28, knock-in reporter) PMID:24194600
- Dmp1: (TS28, knock-in reporter) PMID:24194600
- Dnase1l2: (TS28, knock-in reporter) PMID:24194600
- Dnmt1: (TS27, RNA in situ); (TS26, RNA in situ); 4 more
- Dnmt3a: (TS28, RNA in situ); (TS25, RNA in situ); 3 more
- Dnmt3b: (TS24, RNA in situ); (TS25, RNA in situ); 2 more
- Dock11: (TS28, knock-in reporter) PMID:24194600
- Dpm3: (TS28, knock-in reporter) PMID:24194600
- Dram1: (TS28, knock-in reporter) PMID:24194600
- Dram2: (TS28, knock-in reporter) PMID:24194600
- Dzank1: (TS28, knock-in reporter) PMID:24194600
- Eaf2: (TS25, RNA in situ)
- Ebf3: (TS25, RNA in situ)
- Eci2: (TS28, knock-in reporter) PMID:24194600
- Efemp2: (TS28, knock-in reporter)
- Elf3: (TS28, knock-in reporter) PMID:24194600; (TS25, RNA in situ)
- Enpp2: (TS28, RT-PCR) PMID:15733672
- Epn3: (TS28, knock-in reporter) PMID:24194600
- Eps8l1: (TS28, knock-in reporter) PMID:24194600
- Erf: (TS28, knock-in reporter) PMID:24194600
- Eri3 (exoribonuclease 3): (TS28, knock-in reporter) PMID:24194600
- Esrrg: (TS25, RNA in situ)
- Ets1 (Ets proto-oncogene 1, transcription factor): (TS25, RNA in situ)
- Etv1: (TS25, RNA in situ)
- Evi2b: (TS28, knock-in reporter) PMID:24194600
- Fabp4: (TS28, RT-PCR) PMID:15733672
- Fam20c: (TS28, knock-in reporter) PMID:24194600
- Fbln7: (TS28, knock-in reporter) PMID:24194600
- Fbn1: (TS28, RT-PCR) PMID:15733672
- Fbxl22: (TS28, knock-in reporter) PMID:24194600
- Fgf10: (TS25, RNA in situ)
- Fgf9: (TS25, RNA in situ)
- Fhl1: (TS28, RT-PCR) PMID:15733672
- Fjx1: (TS28, knock-in reporter) PMID:24194600
- Fnta: (TS28, knock-in reporter) PMID:24194600
- Foxf1: (TS25, RNA in situ)
- Frzb: (TS25, RNA in situ)
- Fstl1: (TS28, RT-PCR) PMID:15733672
- Fth1: (TS28, knock-in reporter) PMID:24194600
- Fzd2: (TS28, knock-in reporter) PMID:24194600
- Fzd4: (TS28, knock-in reporter) PMID:24194600
- Fzd7: (TS25, RNA in situ)
- Gabbr1: (TS28, knock-in reporter)
- Galnt17 (polypeptide N-acetylgalactosaminyltransferase 17): (TS28, knock-in reporter) PMID:24194600
- Gas2 (growth arrest specific 2): (TS28, RT-PCR) PMID:15733672
- Gas6: (TS28, knock-in reporter) PMID:24194600
- Gata2: (TS28, knock-in reporter) PMID:24194600; (TS25, RNA in situ)
- Gjb3: (TS28, knock-in reporter) PMID:24194600; (TS28, RT-PCR) PMID:15733672
- Gjc1: (TS28, knock-in reporter) PMID:24194600
- Gkn1: (TS28, knock-in reporter) PMID:24194600
- Gnpda2: (TS28, knock-in reporter) PMID:24194600
- Golga7: (TS28, knock-in reporter) PMID:24194600
- Gpld1: (TS28, knock-in reporter) PMID:24194600
- Gpr20 (G protein-coupled receptor 20): (TS28, knock-in reporter) PMID:24194600
- Gpsm1: (TS28, knock-in reporter) PMID:24194600
- Gpx1: (TS28, knock-in reporter) PMID:24194600
- Grhl2: (TS25, RNA in situ)
- Grik5: (TS28, knock-in reporter)
- Gsk3b: (TS28, knock-in reporter)
- H3f3b: (TS28, knock-in reporter) PMID:24194600
- Hddc3: (TS28, knock-in reporter) PMID:24194600
- Herpud2: (TS28, knock-in reporter) PMID:24194600
- Higd2a: (TS28, knock-in reporter) PMID:24194600
- Hoxa13: (TS28, RT-PCR) PMID:15733672
- Ifit1: (TS28, RT-PCR) PMID:15733672
- Igfbp4: (TS28, RT-PCR) PMID:15733672
- Ikzf5: (TS28, knock-in reporter) PMID:24194600
- Il1r2: (TS28, knock-in reporter) PMID:24194600
- Il33 (interleukin 33): (TS28, knock-in reporter) PMID:24194600
- Ilf3: (TS25, RNA in situ)
- Ilrun: (TS28, knock-in reporter) PMID:24194600
- Inf2: (TS28, knock-in reporter) PMID:24194600
- Itga3 (integrin alpha 3): (TS25, RNA in situ)
- Itga4: (TS25, RNA in situ)
- Itga6: (TS25, RNA in situ)
- Jag1: (TS25, RNA in situ)
- Jazf1: (TS28, knock-in reporter) PMID:24194600
- Kdm1a: (TS25, RNA in situ); (TS26, RNA in situ); 3 more
- Kdr: (TS25, RNA in situ)
- Kif2c: (TS28, knock-in reporter) PMID:24194600
- Kit: (TS25, RNA in situ)
- Klf9: (TS28, knock-in reporter) PMID:24194600
- Klhl8: (TS28, knock-in reporter) PMID:24194600
- Klk14: (TS28, knock-in reporter) PMID:24194600
- Kremen1: (TS25, RNA in situ)
- Krt14: (TS28, knock-in reporter) PMID:24194600; (TS25, RNA in situ)
- Krt2: (TS28, knock-in reporter) PMID:24194600
- Krt20: (TS25, RNA in situ)
- Krt5: (TS28, knock-in reporter) PMID:24194600
- Krt7: (TS25, RNA in situ)
- Krt76: (TS28, knock-in reporter) PMID:25340345
- Lamb3: (TS28, RT-PCR) PMID:15733672
- Lamtor1: (TS28, knock-in reporter) PMID:24194600
- Lef1: (TS25, RNA in situ)
- Lgi4: (TS28, knock-in reporter) PMID:24194600
- Lhfpl1: (TS28, RT-PCR) PMID:26964900
- Lhfpl2: (TS28, RT-PCR) PMID:26964900
- Lhfpl4 (lipoma HMGIC fusion partner-like protein 4): (TS28, RT-PCR) PMID:26964900
- Lhfpl6: (TS28, RT-PCR) PMID:26964900
- Lpin3: (TS28, knock-in reporter) PMID:24194600
- Lpp: (TS28, knock-in reporter) PMID:24194600
- Lrat: (TS28, knock-in reporter) PMID:24194600
- Lrp5: (TS25, RNA in situ)
- Lum: (TS28, knock-in reporter) PMID:24194600
- Lypd3: (TS28, knock-in reporter) PMID:24194600
- Map3k8: (TS28, knock-in reporter) PMID:24194600
- Marchf3: (TS28, knock-in reporter) PMID:24194600
- Mat2a: (TS28, knock-in reporter) PMID:24194600
- Mbd2: (TS25, RNA in situ); (TS28, RNA in situ) PMID:23920106; 2 more
- Mbd4: (TS28, RNA in situ) PMID:23920106
- Mbd6: (TS28, knock-in reporter) PMID:24194600
- Mcam: (TS28, knock-in reporter) PMID:24194600
- Mfsd2a: (TS28, knock-in reporter) PMID:24194600
- Micos13: (TS28, knock-in reporter) PMID:24194600
- Mid1ip1: (TS28, knock-in reporter) PMID:24194600
- Mif: (TS25, RNA in situ)
- Mlh1: (TS28, RNA in situ) PMID:23920106
- Mlh3: (TS28, knock-in reporter) PMID:24194600
- Mmp17 (matrix metallopeptidase 17): (TS28, knock-in reporter)
- Mpzl1: (TS28, knock-in reporter) PMID:24194600
- Mrpl47: (TS28, knock-in reporter) PMID:24194600
- Msh2: (TS28, RNA in situ) PMID:23920106
- Msx1: (TS25, RNA in situ)
- N4bp3: (TS28, knock-in reporter) PMID:24194600
- Ncoa1: (TS28, knock-in reporter) PMID:24194600
- Ncoa7: (TS28, knock-in reporter) PMID:24194600
- Ndrg1: (TS28, knock-in reporter) PMID:24194600
- Nfil3: (TS28, knock-in reporter) PMID:24194600
- Ngef: (TS28, RT-PCR) PMID:15733672
- Nnat: (TS28, northern) PMID:7556909
- Nub1: (TS28, knock-in reporter) PMID:24194600
- Nudt14: (TS28, knock-in reporter) PMID:24194600
- Nxn: (TS28, knock-in reporter) PMID:24194600
- Oxtr: (TS28, knock-in reporter) PMID:24194600
- P4hb (prolyl 4-hydroxylase, beta polypeptide): (TS28, knock-in reporter) PMID:24194600
- Papln: (TS28, knock-in reporter) PMID:24194600
- Pcdh18: (TS28, knock-in reporter) PMID:24194600
- Pcp4l1: (TS28, knock-in reporter) PMID:24194600
- Pdgfrb: (TS25, RNA in situ)
- Peli1: (TS28, knock-in reporter) PMID:24194600
- Pelo: (TS25, RNA in situ)
- Pfkfb4: (TS28, knock-in reporter) PMID:24194600
- Phc3: (TS28, knock-in reporter) PMID:24194600
- Phpt1: (TS28, knock-in reporter) PMID:24194600
- Phtf1: (TS28, knock-in reporter) PMID:24194600
- Pigm: (TS28, knock-in reporter) PMID:24194600
- Pla2g4b: (TS28, knock-in reporter) PMID:24194600
- Plat: (TS28, knock-in reporter) PMID:24194600
- Plcb4: (TS28, knock-in reporter) PMID:24194600
- Pld1: (TS28, knock-in reporter) PMID:24194600
- Pmch (pro-melanin-concentrating hormone): (TS28, knock-in reporter) PMID:24194600
- Pms1 (PMS1 homolog 1, mismatch repair system component): (TS28, knock-in reporter) PMID:24194600
- Pms2: (TS28, RNA in situ) PMID:23920106
- Ppbp: (TS28, knock-in reporter) PMID:24194600
- Ppp4r2: (TS28, knock-in reporter) PMID:24194600
- Prg3: (TS28, knock-in reporter) PMID:24194600
- Prkab1: (TS28, knock-in reporter) PMID:24194600
- Prune1: (TS28, knock-in reporter) PMID:24194600
- Psme1: (TS28, knock-in reporter) PMID:24194600
- Psmf1: (TS28, knock-in reporter) PMID:24194600
- Ptger2: (TS28, knock-in reporter) PMID:24194600
- Ptk2: (TS25, RNA in situ)
- Ptma: (TS28, knock-in reporter) PMID:24194600
- Ptpn14: (TS28, knock-in reporter) PMID:24194600
- Ptprs: (TS28, knock-in reporter) PMID:24194600
- Pum2: (TS28, knock-in reporter) PMID:24194600
- Pygo2: (TS28, knock-in reporter) PMID:24194600
- Rabl2: (TS28, knock-in reporter) PMID:24194600
- Rabl6 (RAB, member RAS oncogene family-like 6): (TS28, knock-in reporter) PMID:24194600
- Rac1 (Rac family small GTPase 1): (TS25, RNA in situ)
- Rasd1: (TS28, knock-in reporter) PMID:24194600
- Rdh10: (TS24, RNA in situ) PMID:17849458
- Rgs5: (TS25, RNA in situ)
- Riok2: (TS28, knock-in reporter) PMID:24194600
- Rnf10: (TS28, knock-in reporter) PMID:24194600
- Rnf121: (TS28, knock-in reporter) PMID:24194600
- Rnf186: (TS28, knock-in reporter) PMID:24194600
- Rnf187: (TS25, RNA in situ)
- Rnf225: (TS28, knock-in reporter) PMID:24194600
- Ror1: (TS25, RNA in situ)
- Ror2: (TS25, RNA in situ)
- Rp9: (TS28, knock-in reporter) PMID:24194600
- Rspo1: (TS25, RNA in situ)
- Rspo3: (TS25, RNA in situ)
- Rspo4: (TS25, RNA in situ)
- Rufy3: (TS28, knock-in reporter) PMID:24194600
- Sacm1l: (TS28, knock-in reporter) PMID:24194600
- Sema3c: (TS25, RNA in situ)
- Septin5 (septin 5): (TS28, knock-in reporter) PMID:24194600
- Sgpl1: (TS28, knock-in reporter) PMID:24194600
- Sik1: (TS28, knock-in reporter) PMID:24194600
- Slc25a25: (TS28, knock-in reporter) PMID:24194600
- Slc25a3 (solute carrier family 25 (mitochondrial carrier, phosphate carrier), member 3): (TS28, knock-in reporter) PMID:24194600
- Slc35b4: (TS28, knock-in reporter) PMID:24194600
- Smarcd2: (TS28, knock-in reporter) PMID:24194600
- Smim8 (small integral membrane protein 8): (TS28, knock-in reporter) PMID:24194600
- Smug1: (TS28, RNA in situ) PMID:23920106
- Snai1: (TS25, RNA in situ)
- Snai2: (TS28, knock-in reporter) PMID:24194600; (TS25, RNA in situ)
- Snai3 (snail family zinc finger 3): (TS25, RNA in situ)
- Snph: (TS28, knock-in reporter) PMID:24194600
- Snx27: (TS28, knock-in reporter) PMID:24194600
- Socs1: (TS28, knock-in reporter) PMID:24194600
- Sostdc1: (TS28, knock-in reporter) PMID:24194600
- Sox10: (TS25, RNA in situ)
- Spast: (TS28, knock-in reporter) PMID:24194600
- Spata2: (TS28, knock-in reporter) PMID:24194600
- Sprr1a: (TS25, RNA in situ)
- Srd5a2: (TS25, RNA in situ)
- Sst: (TS28, knock-in reporter) PMID:24194600
- Stk26: (TS28, knock-in reporter) PMID:24194600
- Strn4: (TS28, knock-in reporter) PMID:24194600
- Sugt1: (TS28, knock-in reporter) PMID:24194600
- Syne3: (TS28, knock-in reporter) PMID:24194600
- Tdg (thymine DNA glycosylase): (TS28, RNA in situ) PMID:23920106
- Tent4a: (TS28, knock-in reporter) PMID:24194600
- Tet1: (TS28, RNA in situ) PMID:23920106
- Tet2: (TS28, RNA in situ) PMID:23920106
- Tet3 (tet methylcytosine dioxygenase 3): (TS28, RNA in situ) PMID:23920106
- Tgtp1: (TS28, RT-PCR) PMID:15733672
- Thbs1: (TS28, knock-in reporter) PMID:24194600
- Tiparp (TCDD-inducible poly(ADP-ribose) polymerase): (TS28, knock-in reporter) PMID:24194600
- Tm4sf4: (TS28, knock-in reporter) PMID:24194600
- Tmed10: (TS28, knock-in reporter) PMID:24194600
- Tmem119: (TS28, knock-in reporter) PMID:24194600
- Tmem184b (transmembrane protein 184b): (TS28, knock-in reporter) PMID:24194600
- Tmem248: (TS28, knock-in reporter) PMID:24194600
- Tmem45a (transmembrane protein 45a): (TS28, RT-PCR) PMID:15733672
- Tmtc4: (TS28, knock-in reporter) PMID:24194600
- Tmub2: (TS28, knock-in reporter) PMID:24194600
- Tnfrsf18: (TS28, knock-in reporter) PMID:24194600
- Tnfsf10: (TS28, knock-in reporter) PMID:24194600
- Tomm6: (TS28, knock-in reporter) PMID:24194600
- Trappc2: (TS28, knock-in reporter) PMID:24194600
- Trp63: (TS24, immunohistochemistry) PMID:15922574; (TS28, RT-PCR) PMID:15922574; 1 more
- Trpc6: (TS28, knock-in reporter) PMID:24194600
- Twist1: (TS25, RNA in situ)
- Twist2: (TS24, RNA in situ); (TS25, RNA in situ)
- Tyms: (TS28, knock-in reporter) PMID:24194600
- Ube2e2 (ubiquitin-conjugating enzyme E2E 2): (TS28, knock-in reporter) PMID:24194600
- Ube2g1: (TS28, knock-in reporter) PMID:24194600
- Ube2j1 (ubiquitin-conjugating enzyme E2J 1): (TS28, knock-in reporter) PMID:24194600
- Ube3c (ubiquitin protein ligase E3C): (TS28, knock-in reporter) PMID:24194600
- Ubxn2a: (TS28, knock-in reporter) PMID:24194600
- Ung: (TS28, RNA in situ) PMID:23920106
- Upk1b: (TS25, RNA in situ)
- Vps39: (TS28, knock-in reporter) PMID:24194600
- Vti1a: (TS28, knock-in reporter) PMID:24194600
- Vwa1: (TS28, knock-in reporter) PMID:24194600
- Wdr77 (WD repeat domain 77): (TS25, RNA in situ)
- Wif1: (TS25, RNA in situ)
- Wnt1: (TS25, RNA in situ)
- Wnt10a: (TS25, RNA in situ)
- Wnt11 (WNT family member 11): (TS28, knock-in reporter) PMID:24194600; (TS25, RNA in situ)
- Wnt16: (TS25, RNA in situ)
- Wnt2: (TS25, RNA in situ)
- Wnt2b: (TS25, RNA in situ)
- Wnt3a: (TS25, RNA in situ)
- Wnt4: (TS25, RNA in situ)
- Wnt5a: (TS25, RNA in situ)
- Wnt5b: (TS25, RNA in situ)
- Wnt6: (TS25, RNA in situ)
- Wnt7a: (TS25, RNA in situ)
- Wnt7b: (TS25, RNA in situ)
- Wnt9a: (TS25, RNA in situ)
- Wt1: (TS25, RNA in situ)
- Xk: (TS28, knock-in reporter) PMID:24194600
- Ypel3: (TS28, knock-in reporter) PMID:24194600
- Zbed4: (TS28, knock-in reporter) PMID:24194600
- Zeb2: (TS25, RNA in situ)
- Zhx3 (zinc fingers and homeoboxes 3): (TS28, knock-in reporter) PMID:24194600
- Zzef1: (TS28, knock-in reporter) PMID:24194600

Further genes annotated to more specific terms (19):
- Ar (androgen receptor)
- Atp8a1 (ATPase phospholipid transporting 8A1)
- Brd2 (bromodomain containing 2)
- Ctnnb1 (catenin beta 1)
- Foxa1 (forkhead box A1)
- Gaa (glucosidase, alpha, acid)
- Gbx2 (gastrulation brain homeobox 2)
- Krt10 (keratin 10)
- Loricrin (loricrin cornified envelope precursor protein)
- Lrp6 (low density lipoprotein receptor-related protein 6)
- Pax2 (paired box 2)
- Pcdh1 (protocadherin 1)
- Ppard (peroxisome proliferator activator receptor delta)
- Psap (prosaposin)
- Stra6 (stimulated by retinoic acid gene 6)
- Sulf2 (sulfatase 2)
- Tmprss2 (transmembrane protease, serine 2)
- Upk3a (uroplakin 3A)
- Vangl2 (VANGL planar cell polarity 2)
